# maintenance of DNA repeat elements

Organism: Homo sapiens
Source: Gene Ontology annotations
Aspect: biological process
Evidence codes: IMP mutant phenotype

Any process involved in sustaining the fidelity and copy number of DNA repeat elements.

Genes annotated directly (4):
- TCF7L2 (transcription factor 7 like 2): involved in, IMP PMID:18755497
- MSH2 (mutS homolog 2): involved in, IMP PMID:16388310
- AXIN2 (axin 2): involved in, IMP PMID:18755497
- MSH3 (mutS homolog 3): involved in, IMP PMID:16388310

Shown not to apply (1):
- MSH6 (mutS homolog 6): involved in, IMP PMID:16388310

Identifier: GO:0043570
Parent terms: is a DNA metabolic process; is a chromosome organization
